# ZNF391 (zinc finger protein 391)

Organism: Homo sapiens
Source: ChEA3 tissue library, cervix
Content: genes co-expressed with the factor in samples of this tissue

Co-expressed genes (300):
COMMD8, LYSMD3, COPS8, B3GALNT1, RAP1GDS1, SCOC, FASTKD2, PAFAH1B2, GSKIP, SCFD1, ZNF518B, PLRG1, B4GALT6, PCNP, RBBP8, ARFIP1, UBE2V1, DUSP11, STAM2, TMA16, ARL4C, ZNF542P, ARL6, LZIC, GJB2,
HMGB1, SLC44A1, ABHD13, RLIG1, XRN2, EMB, SUCLA2, SNX6, RMI1, UBE2K, TRAPPC6B, MAGEE1, MTMR6, SPCS3, ANAPC13, ELOVL4, MMP1, SELENOT, ARG2, DHX29, UBE2N, CHMP2B, RBBP9, UBE2D3, CRYZ,
LRRC8C, CAP1, SOX7, SYPL1, RAB1A, ACTR3, KYAT3, TMX1, PRKAG2, GPR19, ZNF658B, TMEM230, CPNE3, CDC42, ZNF878, PTBP3, VPS4B, ZNF260, STEAP1, SQOR, PRNP, MLF1, TBX18, BEX1, PBX3,
NAA20, IFT52, C18orf54, MBOAT2, CALM2, ZNF730, CAPZA1, ANXA1, CGGBP1, NRIP3, PI4K2B, MATN3, PCDHAC1, RALB, RBM18, HMGA2, IMPACT, FYTTD1, FBXL21P, TXNL1, B3GNT5, BNIP3P17, ZFP28, RAB38, RBM46,
TIGD4, VPS26A, RPL7AP28, RB1, WSB2, BTBD10, BTF3L4P2, IFI27L2, COMMD2, HAUS1, VTA1, STEAP1B, INPP4B, NUP54, VSTM2L, RNF14, EVA1A, LYPLA1, WIF1, SUMO1, RSPO4, SH3GLB1, ZNF732, DCBLD2, RP11-478C6.6,
RPS26P4, NANP, CTD-2561J22.2, TRMT6, EIF5A2, AREG, DCK, GABRA5, TRNP1, RAG1, ELAVL2, FLRT3, ARPC2, ALKBH8, ZNF204P, BCAP29, TFPI2, LAMC2, ENPP4, GALNT14, ZFP37, RIPPLY2, CNIH1, PFN2, SERPINB2,
SDAD1, FAM3C2P, XDH, CDHR1, FAM3C, PREP, ZNF625-ZNF20, TOPORS, DENR, COL22A1, PNLIPRP3, RNF6, OR2W3, PPP1R14C, CLOCK, IFT57, PAPOLA, QRFPR, PTHLH, CAMK2N1, BEX2, CTSV, PITPNB, ATG4A, FGF5,
ABCE1, WDFY1, RPSAP52, YWHAZ, GPAT2, TDRD7, ARB2BP, SEC24B, CYGB, COPS4, APCDD1L, FLRT2, MRPL30P1, TMCC3, DUSP10, GYG1P1, FIP1L1, TSN, RBM11, VEGFC, CUL2, ADGRF4, CTSC, LAMA3, TGFA,
SCP2, KCNQ5, TIPRL, DSE, RPL34P34, C14orf39, RP11-402P6.12, ZBED2, NAA50, ANKRD20A10P, HNF4G, SLC26A7, ERH, SRP54, ACTR10, CYCS, STK24, ATP6V1D, BNC1, S100A14, BLOC1S2, CTCFL, MKKS, HBS1L, MRPS10,
VEZT, ZNF879, ANXA3, SRP9, PAK2, ESX1, EEF1A1P27, MOB3B, CPNE4, WASF3, ADPRM, CCDC8, SLITRK6, ZNF551, MACROH2A2, MB21D2, FGFBP1, AC087762.1, EFNB2, ISCA1P1, ALDH1A3, METTL14, TRMT10A, PCNPP3, SH3YL1,
RGS20, BCRP4, CCBE1, TEX30, EIF2S1, ITGB6, RAB22A, CNTN1, CDS1, KRT19P1, PLS1, MICU2, KDF1, TPM3, AD000091.3, YME1L1, CDC50B, PLAAT1, ZNF560, LL0XNC01-221F2.2, OSBPL11, ZNF721, STK24P1, GSTP1, LIG4,
G3BP2, RPE, PALM2AKAP2, NETO1, CDH3, GYG1P3, ALCAM, ACTR2, AP3S1, MANEA, GUF1, NKX2-4, GCNT1, PAQR9, RAP2A, ASIC2, CYP24A1, CTC-454I21.3, EXOC5, PLPPR5, CLDN12, NIPSNAP3A, S100A2, HSPE1P3, PRIMPOL
